Set: GOBP_NEGATIVE_REGULATION_OF_MYELOID_LEUKOCYTE_DIFFERENTIATION
Species: Mus musculus
Database: MSigDB 2026.2.Mm, GO biological process
Description: negative regulation of myeloid leukocyte differentiation
Exact source: GO:0002762

Members (59):
Ifng Clec2d Tnfrsf11b Tjp2 Tmem178 Pias3 Ccl3 Sfrp1 Thoc5 Inpp5d Fbxw7 Cartpt Ubash3b Lyn Pik3r1 Il4 Gpr68 Erfe Cul4a Zfpm1 Zbtb46 Gpr137b Tnfaip6 Gata2 Ltf
Hoxa7 Tcta C1qc Apcs Clec2i Tob2 Ifnb1 Calca Ctnnb1 Gpr137 Runx1 Pilrb1 Clec2g Taok3 Trib1 Rara Lrrc17 Ptpn2 Cldn18 Fbn1 Inpp4b Qki Rab44 Adipoq Cdk6
Stac2 Nf1 Fstl3 Nme1 Myc Ceacam1 Prdm16 Gpr55 Mafb
